# ZNF148 human

Organism: Homo sapiens
Source: Enrichr library TRRUST Transcription Factors 2019
Set type: curated targets of a transcription factor
Resource: https://www.grnpedia.org/trrust/

Genes (9):
ODC1, GAST, CXCL5, ADORA2A, MMP3, IRS2, CDKN2A, VIM, SOX18
